# HLH

Organism: Caenorhabditis elegans
Source: WormEnrichr library Pfam Domains 2019
Set type: genes whose proteins contain a domain or belong to a family

Genes (12):
aha-1, cnd-1, hlh-1, hlh-11, hlh-13, hlh-26, hlh-3, hlh-4, hlh-6, hlh-8, lin-32, mml-1
